Compounds and their targets, Probes & Drugs
Organism: Homo sapiens

PD137416: UBE2D3 (covalent)
PD137418: UBE2D3 (covalent)
PD137422: UBE2D3 (covalent)
PD137424: UBE2D3 (covalent)
PD137426: UBE2D3 (covalent)
PD137428: UBE2D3 (covalent)
PD137430: UBE2D3 (covalent)
PD137432: UBE2D3 (covalent)
PD137434: UBE2D3 (covalent)
PD137436: UBE2D3 (covalent)
PD137438: UBE2D3 (covalent)
PD137440: UBE2D3 (covalent)
PD137442: UBE2D3 (covalent)
PD137444: UBE2D3 (covalent)
PD137446: UBE2D3 (covalent)
PD137448: UBE2D3 (covalent)
PD137452: UBE2D3 (covalent)
PD137454: UBE2D3 (covalent)
PD137456: UBE2D3 (covalent)
PD137624: UBE2D3 (covalent)
PD137626: UBE2D3 (covalent)
PD137628: UBE2D3 (covalent)
PD137630: UBE2D3 (covalent)
PD137632: UBE2D3 (covalent)
PD137634: UBE2D3 (covalent)
PD137636: UBE2D3 (covalent)
PD137638: UBE2D3 (covalent)
PD137640: UBE2D3 (covalent)
PD137388: UBE2D3 (covalent; biochemical pActivity 5.19)
PD137370: UBE2D3 (covalent; biochemical pActivity 5.44)
PD137450: UBE2D3 (covalent; biochemical pActivity 6.45)
UbcH5c-IN-1: UBE2D3 (covalent; biochemical pActivity 6.55)
PD193245: UBE2K (cross-linking agent; covalent); UBB (cross-linking agent; covalent)
PD120805: UBE2N (biochemical pActivity 4.76); LMNA (biochemical pActivity 4.7)
PD120769: UBE2N (biochemical pActivity 4.81)
PD120785: UBE2N (biochemical pActivity 4.82); APAF1 (biochemical pActivity 4.37)
PD120781: UBE2N (biochemical pActivity 4.85)
PD120577: UBE2N (biochemical pActivity 4.86)
PD120709: UBE2N (biochemical pActivity 4.88)
PD120757: UBE2N (biochemical pActivity 4.88)
